Organism: Homo sapiens
Source: Rat Genome Database disease ontology annotations
Evidence codes: IEP expression pattern; ISO sequence orthology

Genes annotated directly (2):
- PAX3 (paired box 3): ISO PMID:25330836
- PDGFRA (platelet derived growth factor receptor alpha): severity, IEP PMID:20197468

Further genes annotated to more specific terms (2):
BRIP1, NF1

Disease: brain stem glioma
A brain stem cancer that is characterized by mass lesion of the brainstem, associated cranial nerve nuclei and long tracts, has material basis in abnormally proliferating cells, derives from glial cells.
Identifier: DOID:4202
Synonyms: brainstem neuroglial tumor
Parent terms: is a brain glioma; is a high grade glioma; is a brain stem cancer
Child terms with annotated genes: diffuse intrinsic pontine glioma (2)
